# autosomal dominant limb-girdle muscular dystrophy type 3

Organism: Xenopus tropicalis
Source: Alliance of Genome Resources disease annotations
Evidence codes: IEA electronic annotation

An autosomal dominant limb-girdle muscular dystrophy that has material basis in heterozygous mutation in the HNRNPDL gene on chromosome 4q21.

Associated genes (5):
- hnrnpab (heterogeneous nuclear ribonucleoprotein A/B): implicated via orthology, IEA based on HRP1 (Sce)
- hnrnpd (heterogeneous nuclear ribonucleoprotein D): implicated via orthology, IEA based on HRP1 (Sce)
- hnrnpdl (heterogeneous nuclear ribonucleoprotein D like): implicated via orthology, IEA based on HNRNPDL (Hsa)
- msi1 (musashi RNA binding protein 1): implicated via orthology, IEA based on HRP1 (Sce)
- msi2 (musashi RNA binding protein 2): implicated via orthology, IEA based on HRP1 (Sce)

Identifier: DOID:0110306
Synonyms: autosomal dominant limb-girdle muscular dystrophy type 1G; LGMD1G; muscular dystrophy limb-girdle type 1G
Parent terms: is a autosomal dominant limb-girdle muscular dystrophy
